# Mycn (Mycn proto-oncogene, bHLH transcription factor) (part 2 of 2)

Organism: Mus musculus
Source: TFLink, small- and large-scale evidence

Targets, continued:
Msi2, Msl1, Msl2, Msl3, Msmo1, Msto1, Mt1, Mt2, Mta1, Mta3, Mtbp, Mtch1, Mtcl1, Mtcl2, Mtdh, Mterf3, Mtf2, Mtfp1, Mtfr1, Mtfr1l, Mtfr2, Mtg1, Mthfd1l, Mthfr, Mtif2,
Mtmr1, Mtmr10, Mtmr12, Mtmr14, Mtmr2, Mtmr4, Mtmr6, Mtnd1, Mtnd2, Mtnd5, Mtnd6, Mtnr1a, Mtpap, Mtpn, Mtres1, Mtrf1l, Mtrr, Mtss1, Mtss2, Mttp, Mturn, Mtus1, Mtus2, Mtx1, Mtx2,
Mtx3, Muc1, Mvk, Mxd1, Mxd3, Mxd4, Mxi1, Mybbp1a, Myc, Mycbp, Mycn, Mydgf, Myl12a, Myl4, Myl6b, Mylip, Myo10, Myo18a, Myo19, Myo1c, Myo1h, Myo5a, Myo6, Myo9a, Myo9b,
Mysm1, Myzap, Mzt1, N4bp2, N4bp2l1, N4bp3, Naa10, Naa12, Naa16, Naa20, Naa25, Naa30, Naa40, Naa60, Nab1, Nab2, Nabp1, Nabp2, Nacc1, Nadk, Nadk2, Nae1, Naf1, Nagk, Nagpa,
Nanos1, Nans, Nap1l4, Napa, Napepld, Nars1, Nars2, Nasp, Nat10, Nat8f1, Natd1, Nav2, Naxd, Naxe, Nbea, Nbeal2, Nbn, Ncald, Ncan, Ncapd2, Ncapg2, Ncaph2, Ncbp1, Ncbp2, Ncbp2as2,
Ncbp3, Nceh1, Nck1, Nckap1, Nckap5l, Nckipsd, Ncln, Ncoa2, Ncoa4, Ncoa5, Ncoa6, Ncor2, Nde1, Ndel1, Ndfip1, Ndnf, Ndor1, Ndrg1, Ndrg3, Ndrg4, Ndst3, Ndufa10, Ndufa11, Ndufa13, Ndufa6,
Ndufa7, Ndufab1, Ndufaf2, Ndufaf3, Ndufaf4, Ndufaf5, Ndufaf7, Ndufb2, Ndufb5, Ndufb9, Ndufc1, Ndufc2, Ndufs1, Ndufs2, Ndufs3, Ndufs7, Ndufv2, Nectin1, Nedd4, Negr1, Neil2, Nek11, Nek2, Nek4, Nek6,
Nek7, Nek9, Nelfb, Nemp1, Nemp2, Net1, Neu1, Neurl2, Nf2, Nfat5, Nfatc2, Nfatc2ip, Nfe2l1, Nfe2l2, Nfib, Nfic, Nfil3, Nfix, Nfkb1, Nfkbia, Nfkbib, Nfkbid, Nfrkb, Nfs1, Nfx1,
Nfxl1, Nfyb, Nfyc, Ngdn, Ngly1, Nherf1, Nhlrc1, Nhlrc2, Nhlrc3, Nicol1, Nifk, Ninj1, Nip7, Nipa2, Nipsnap3b, Nisch, Nit1, Nkain1, Nkain4, Nkapd1, Nkiras1, Nkrf, Nktr, Nle1, Nlgn1,
Nlgn2, Nmd3, Nme1, Nme2, Nme4, Nme6, Nmnat1, Nmnat3, Nmral1, Nmt2, Nnat, Nnt, Noa1, Noazfp, Nob1, Noc2l, Noc3l, Noc4l, Noct, Nod1, Nol10, Nol11, Nol12, Nol4, Nol6,
Nol7, Nol8, Nol9, Nolc1, Nomo1, Nop10, Nop14, Nop16, Nop2, Nop53, Nop56, Nop58, Nop9, Nopchap1, Notch1, Notum, Nova1, Noxo1, Npas2, Npat, Npcd, Npdc1, Npepl1, Npepps, Nphp1,
Nphp3, Nphp4, Npm1, Npr1, Nprl3, Nptn, Nptx1, Nptx2, Nr1d1, Nr2c2, Nr2c2ap, Nr2f6, Nr4a1, Nr4a2, Nr5a2, Nr6a1, Nradd, Nras, Nrbf2, Nrbp1, Nrde2, Nrf1, Nrg4, Nrgn, Nrip1,
Nrm, Nrros, Nrtn, Nsa2, Nsd1, Nsd2, Nsd3, Nsf, Nsfl1c, Nsg1, Nsg2, Nsl1, Nsmce1, Nsmce2, Nsmce3, Nsmce4a, Nsmf, Nsrp1, Nsun2, Nsun3, Nsun5, Nt5c, Nt5c3, Nt5c3b, Nt5dc1,
Nt5dc3, Nt5m, Ntan1, Nthl1, Ntm, Ntmt1, Ntn1, Ntn3, Ntpcr, Nuak1, Nub1, Nubp1, Nubp2, Nucb2, Nucks1, Nucleolin, Nudcd1, Nudcd2, Nudcd3, Nudt1, Nudt14, Nudt16, Nudt17, Nudt18, Nudt19,
Nudt2, Nudt3, Nudt4, Nudt6, Nudt9, Nuf2, Nufip1, Nufip2, Numb, Nup133, Nup153, Nup155, Nup188, Nup205, Nup210, Nup214, Nup35, Nup42, Nup43, Nup50, Nup54, Nup58, Nup85, Nup93, Nupr1,
Nus1, Nutf2, Nvl, Nxf1, Nxpe3, Nxph1, Nxt1, Nyap1, Nyap2, Nynrin, Oard1, Oat, Oaz1, Obi1, Obsl1, Ocel1, Ociad1, Odad1, Odad3, Odad4, Odc1, Odf2, Odr4, Ogdh, Ogdhl,
Ogfod3, Ogfrl1, Ogg1, Ola1, Olfm1, Olfml2b, Olig1, Onecut2, Opa1, Opa3, Opn3, Optc, Orai1, Orai2, Orc2, Orc3, Orc4, Orc5, Osbpl1a, Osbpl5, Osbpl6, Osbpl8, Osgep, Osr2, Ost4,
Ostc, Ostm1, Otub1, Otub2, Otud1, Otud3, Otud4, Otud7a, Otud7b, Otulin, Otulinl, Otx1, Otx2, Ovca2, Oxct1, Oxld1, Oxnad1, Oxr1, Oxsm, Oxsr1, P2rx4, P3h1, P3h4, P4ha1, P4ha2,
P4hb, Pa2g4, Pabpc1, Pabpc4, Pacrg, Pacs1, Pacs2, Pacsin1, Pacsin2, Pafah1b1, Pafah1b2, Pafah1b3, Pag1, Paics, Paip2, Paip2b, Pak1, Pak2, Pak4, Pakap, Palld, Palm, Pals1, Pals2, Pam,
Pam16, Pan3, Pank2, Pank3, Papola, Papolb, Papss1, Paqr4, Pard3, Pard3b, Pard6b, Parg, Park7, Parl, Parm1, Parn, Parp11, Parp3, Parp6, Parp8, Pate2, Patl1, Patz1, Pawr, Pax5,
Paxbp1, Paxip1, Paxx, Pbk, Pbld1, Pbld2, Pbrm1, Pcbd2, Pcbp1, Pcbp2, Pcbp3, Pcbp4, Pcdh15, Pcdh7, Pcdh9, Pcdhac1, Pcdhga8, Pcgf2, Pcgf5, Pcgf6, Pcid2, Pcif1, Pck2, Pcm1, Pcmt1,
Pcmtd1, Pcmtd2, Pcna, Pcnp, Pcnx1, Pcolce, Pcsk7, Pctp, Pcyox1, Pcyox1l, Pcyt2, Pdap1, Pdcd11, Pdcd2, Pdcd2l, Pde10a, Pde1b, Pde4a, Pde4d, Pde4dip, Pde6d, Pde7a, Pdgfa, Pdgfc, Pdgfra,
Pdhb, Pdia3, Pdia4, Pdia5, Pdia6, Pdik1l, Pdk1, Pdk3, Pdlim5, Pdp1, Pdrg1, Pds5a, Pds5b, Pdss1, Pdss2, Pdxdc1, Pdxk, Pdxp, Pdzd4, Pdzrn3, Peak1, Pecr, Peds1, Peli1, Pelo,
Pelp1, Pemt, Per1, Per2, Per3, Pes1, Pet117, Pex1, Pex10, Pex11a, Pex11b, Pex12, Pex13, Pex3, Pex5l, Pex7, Pfas, Pfdn2, Pfdn5, Pfkfb1, Pfkfb3, Pfkp, Pfn2, Pfn4, Pgam1,
Pgam5, Pgap1, Pgap2, Pgap4, Pgghg, Pgk1, Pgls, Pgm1, Pgm2l1, Pgp, Pgrmc2, Phactr4, Phax, Phb1, Phb2, Phc2, Phf1, Phf13, Phf14, Phf19, Phf20, Phf21a, Phf23, Phf3, Phf5a,
Phf7, Phf8, Phip, Phkb, Phlda1, Phlda3, Phospho1, Phrf1, Phtf2, Phyh, Phykpl, Pi4k2a, Pias2, Pias3, Picalm, Pick1, Pid1, Pierce2, Piezo1, Piezo2, Pif1, Pigb, Pigg, Pigh, Pigk,
Pigl, Pigp, Pigq, Pigs, Pigu, Pigw, Pigz, Pih1d1, Pih1d2, Pik3c3, Pik3cb, Pik3ip1, Pik3r2, Pik3r3, Pikfyve, Pim3, Pink1, Pinx1, Pip4k2b, Pip4k2c, Pip4p1, Pip4p2, Pip5k1c, Pisd, Pithd1,
Pitpna, Pitpnb, Pitpnc1, Pjvk, Pkdrej, Pkia, Pkm, Pkn1, Pkn2, Pkn3, Pkp4, Pla2g12a, Pla2g6, Plaa, Plag1, Plagl1, Plagl2, Plcb1, Plcb4, Plcd1, Plcg1, Plcl2, Pld5, Pld6, Plec,
Plekha1, Plekha3, Plekha4, Plekha7, Plekha8, Plekhg1, Plekhg3, Plekhg4, Plekhg5, Plekhh1, Plekhh2, Plekhh3, Plekhj1, Plekhm2, Plekhm3, Plekho1, Plin3, Plk2, Plk3, Plk5, Plod1, Plod3, Plpp4, Plpp5, Plppr1,
Plscr1, Plscr3, Plxna4, Plxnb1, Plxnd1, Pmm1, Pmm2, Pmpca, Pmpcb, Pms1, Pms2, Pnisr, Pnkd, Pnldc1, Pnn, Pno1, Pnpla7, Pnpt1, Pnrc1, Pnrc2, Podn, Podxl2, Pofut1, Pogk, Poglut1,
Poglut2, Pogz, Pola1, Pola2, Pold2, Poldip2, Poldip3, Pole, Pole3, Pole4, Polg2, Polh, Poli, Polr1a, Polr1b, Polr1c, Polr1d, Polr1e, Polr1f, Polr1g, Polr2a, Polr2b, Polr2d, Polr2e, Polr2f,
Polr2h, Polr2m, Polr3a, Polr3b, Polr3d, Polr3e, Polr3g, Polr3gl, Polr3h, Polrmt, Pom121, Pomgnt1, Pomk, Pomp, Pomt1, Pon2, Pop1, Pop7, Popdc1, Por, Pot1a, Pou2af3, Pou2f1, Pou2f2, Pou6f1,
Ppa1, Ppa2, Ppan, Ppara, Ppard, Ppat, Ppcs, Ppdpf, Ppfia3, Ppfibp1, Ppib, Ppid, Ppif, Ppig, Ppil1, Ppil4, Ppip5k1, Ppm1a, Ppm1d, Ppm1e, Ppm1f, Ppm1g, Ppm1h, Ppm1l, Ppm1m,
Ppp1cb, Ppp1cc, Ppp1r12a, Ppp1r13l, Ppp1r15a, Ppp1r15b, Ppp1r18, Ppp1r21, Ppp1r26, Ppp1r3d, Ppp1r3e, Ppp1r7, Ppp1r8, Ppp1r9a, Ppp1r9b, Ppp2cb, Ppp2r1a, Ppp2r2b, Ppp2r3a, Ppp2r3c, Ppp2r3d, Ppp2r5a, Ppp2r5e, Ppp3ca, Ppp3cb,
Ppp3cc, Ppp4c, Ppp4r1, Ppp4r2, Ppp4r3a, Ppp4r3b, Ppp4r4, Ppp6r1, Pprc1, Pradc1, Praf2, Prag1, Prc1, Prcp, Prdm11, Prdm15, Prdm2, Prdm5, Prdx1, Prdx2, Prdx3, Prdx4, Prdx5, Prdx6, Preb,
Prelid1, Prep, Prex1, Prickle1, Prickle2, Prickle4, Primpol, Prkaa1, Prkab1, Prkacb, Prkag1, Prkag2, Prkar1b, Prkar2b, Prkca, Prkch, Prkci, Prkcq, Prkcsh, Prkd1, Prkn, Prkx, Prmt3, Prmt5, Prmt6,
Prmt7, Prn, Prnp, Prodh, Prorp, Prorsd1, Proser1, Prox1, Prpf19, Prpf3, Prpf31, Prpf38a, Prpf38b, Prpf39, Prpf40a, Prpf40b, Prpf6, Prpf8, Prps1l3, Prpsap1, Prr12, Prr14l, Prr19, Prr3, Prrc2a,
Prrt3, Prrt4, Prss36, Prune1, Prxl2a, Psat1, Psen1, Psip1, Psma2, Psma3, Psma4, Psma7, Psma8, Psmb2, Psmb3, Psmc1, Psmc2, Psmc5, Psmd1, Psmd12, Psmd13, Psmd14, Psmd2, Psmd3, Psmd4,
Psmd5, Psmd8, Psme3, Psme4, Psmg1, Pspc1, Psph, Psrc1, Pstk, Pstpip1, Ptbp1, Ptbp2, Ptcd2, Ptcd3, Ptchd3, Ptdss1, Ptdss2, Pten, Ptges3, Ptgfrn, Ptgr2, Ptgr3, Ptk2, Ptk7, Ptma,
Ptms, Ptov1, Ptp4a1, Ptpa, Ptpn1, Ptpn11, Ptpn13, Ptpn2, Ptpn21, Ptpn23, Ptpn3, Ptpn4, Ptpn5, Ptprb, Ptprd, Ptpre, Ptprm, Ptprn2, Ptpro, Ptprs, Ptprt, Ptpru, Ptprz1, Ptrh2, Pts,
Pttg1ip, Pum1, Pum3, Pura, Purb, Pus1, Pus10, Pus3, Pus7, Pus7l, Pusl1, Pwp1, Pwp2, Pwwp2b, Pwwp3a, Pxk, Pxmp2, Pxn, Pxylp1, Pycr1, Pygo2, Pyroxd1, Pyurf, Qdpr, Qki,
Qpctl, Qrfprl, Qrich1, Qrsl1, Qser1, Qtgal, Qtman, Qtrt1, Qtrt2, R3hdm2, Rab11fip4, Rab11fip5, Rab12, Rab13, Rab14, Rab18, Rab1a, Rab21, Rab22a, Rab23, Rab24, Rab30, Rab32, Rab33b, Rab34,
Rab35, Rab3a, Rab3c, Rab3gap2, Rab3il1, Rab3ip, Rab43, Rab4b, Rab5if, Rab6a, Rab6b, Rab7, Rab8a, Rabep2, Rabgap1, Rabgef1, Rabggta, Rabggtb, Rabif, Rabl6, Rac1, Racgap1, Rack1, Rad1, Rad17,
Rad18, Rad21, Rad23a, Rad50, Rad51, Rad51ap1, Rad54l2, Rad9b, Radil, Rae1, Raf1, Rai1, Rai14, Rala, Ralb, Ralgapa2, Ralgds, Ralgps1, Ralgps2, Raly, Ramac, Ramp2, Ran, Ranbp1, Ranbp17,
Ranbp2, Rangap1, Rap1b, Rap1gds1, Rap2a, Rapgef1, Rapgef2, Rapgef6, Raph1, Rara, Rarb, Rarg, Rars2, Rasa2, Rasa3, Rasal1, Rasal2, Rasef, Rasgef1c, Rasl10b, Rasl11a, Rassf1, Rassf5, Rassf7, Rassf8,
Raver1, Rbbp4, Rbbp5, Rbbp6, Rbbp7, Rbbp8, Rbck1, Rbfa, Rbfox2, Rbis, Rbks, Rbl1, Rbl2, Rbm15, Rbm15b, Rbm17, Rbm18, Rbm19, Rbm20, Rbm22, Rbm25, Rbm26, Rbm33, Rbm38, Rbm39,
Rbm4, Rbm43, Rbm45, Rbm48, Rbm4b, Rbm6, Rbm8a, Rbmx, Rbmxl1, Rbmxl2, Rbpj, Rbpms, Rbsn, Rbx1, Rc3h1, Rcan3, Rcbtb1, Rcbtb2, Rcc1, Rcc1l, Rcc2, Rccd1, Rce1, Rchy1, Rcl1,
Rcn1, Rcn2, Rcor2, Rcor3, Rdh10, Rdh11, Rdh13, Rdh14, Rdm1, Recql, Recql4, Rela, Rell1, Reln, Repin1, Rere, Rerg, Resf1, Rest, Retreg2, Rev1, Rev3l, Rex1bd, Rexo2, Rfc1,
Rfc4, Rfc5, Rffl, Rflnb, Rfng, Rft1, Rfx3, Rfx5, Rfx7, Rgcc, Rgl1, Rgl2, Rgma, Rgs10, Rgs17, Rgs19, Rgs9, Rhbdd1, Rhbdd2, Rhbdd3, Rhebl1, Rhob, Rhobtb1, Rhoc, Rhof,
Rhog, Rhot1, Rhou, Ribc2, Ric1, Ric8a, Ric8b, Rictor, Rida, Rif1, Rigi, Rimklb, Rims1, Rims2, Rims3, Rin3, Ring1, Riok2, Riok3, Riox1, Riox2, Ripk4, Rita1, Rlf, Rmdn3,
Rmi1, Rmnd1, Rmnd5a, Rmnd5b, Rnaseh1, Rnaseh2a, Rnd2, Rnf103, Rnf111, Rnf113a2, Rnf122, Rnf123, Rnf126, Rnf13, Rnf130, Rnf138, Rnf139, Rnf14, Rnf141, Rnf144a, Rnf145, Rnf146, Rnf149, Rnf157, Rnf166,
Rnf167, Rnf17, Rnf170, Rnf19a, Rnf2, Rnf20, Rnf214, Rnf215, Rnf216, Rnf217, Rnf220, Rnf227, Rnf26, Rnf32, Rnf38, Rnf4, Rnf40, Rnf44, Rnf5, Rnf6, Rnf7, Rnf8, Rnft1, Rnft2, Rnh1,
Rnls, Rnmt, Rnpc3, Rnpepl1, Ro60, Robo1, Rock2, Rogdi, Romo1, Ropn1l, Rora, Rorc, Rpa1, Rpap1, Rpap2, Rpap3, Rpe, Rpf1, Rpf2, Rpia, Rpl10a, Rpl11, Rpl12, Rpl13, Rpl13a,
Rpl14, Rpl15, Rpl18, Rpl19, Rpl21, Rpl22, Rpl22l1, Rpl23, Rpl23a, Rpl26, Rpl27, Rpl28, Rpl29, Rpl3, Rpl30, Rpl31, Rpl34, Rpl35, Rpl35a, Rpl36, Rpl36a, Rpl37, Rpl38, Rpl39l, Rpl41,
Rpl5, Rpl6, Rpl7, Rpl7a, Rpl9, Rplp0, Rplp1, Rplp2, Rpp25, Rpp38, Rprd1a, Rprd2, Rprm, Rprml, Rps10, Rps11, Rps12, Rps13, Rps14, Rps15, Rps15a, Rps16, Rps17, Rps19, Rps19bp1,
Rps2, Rps20, Rps21, Rps23rg1, Rps25, Rps26, Rps27, Rps27a, Rps27l, Rps28, Rps29, Rps3, Rps3a1, Rps4x, Rps5, Rps6, Rps6ka1, Rps6ka2, Rps6ka5, Rps6kb1, Rps6kc1, Rps7, Rps8, Rpusd2, Rpusd4,
Rraga, Rragb, Rragc, Rragd, Rrbp1, Rrm1, Rrm2, Rrm2b, Rrn3, Rrp15, Rrp1b, Rrp36, Rrp7a, Rrp8, Rrp9, Rrs1, Rsad1, Rsbn1, Rsl1d1, Rsl24d1, Rsrc1, Rsrc2, Rsu1, Rtca, Rtn1,
Rtn4, Rtn4ip1, Rtn4r, Rtn4rl1, Rubcn, Rufy2, Rundc3a, Rundc3b, Rusc1, Rusc2, Ruvbl1, Ruvbl2, Rwdd1, Rwdd3, Rybp, Ryr2, Saal1, Sack1d, Sacm1l, Sacs, Sae1, Safb, Safb2, Sall3, Sall4,
Samd4, Sanbr, Sap25, Sap30, Sapcd2, Sar1a, Sar1b, Sart3, Sash1, Sat1, Satb2, Sav1, Saxo6, Saysd1, Sbf2, Sbk1, Sbno1, Sbno2, Sc5d, Scaf1, Scaf11, Scaf4, Scaf8, Scai, Scamp3,
Scamp4, Scamp5, Scap, Scarb2, Sccpdh, Scfd1, Scfd2, Scg3, Sclt1, Scly, Scn5a, Scn8a, Sco1, Sco2, Scoc, Scp2, Scpep1, Scrib, Scrn3, Scrt1, Sdad1, Sdc1, Sdc3, Sdc4, Sde2,
Sdf4, Sdha, Sdhaf2, Sdhaf4, Sdhb, Sdhd, Sdk1, Sec11a, Sec13, Sec14l1, Sec16a, Sec22c, Sec24a, Sec24b, Sec24c, Sec24d, Sec31a, Sec61a1, Sec61a2, Sec61b, Sec62, Secisbp2, Sel1l, Selenof, Selenoh,
Selenok, Selenon, Selenoo, Selenos, Selenot, Selenow, Selplg, Sema3d, Sema3f, Sema4c, Sema6a, Sema6d, Senp1, Senp2, Senp3, Senp5, Senp6, Senp8, Sephs2, Septin10, Septin11, Septin2, Septin3, Septin5, Septin7,
Septin8, Septin9, Serbp1, Serf1, Serf2, Sergef, Serinc1, Serp1, Serpine2, Serpinf1, Sertad2, Sertm1, Sesn1, Sesn2, Sestd1, Set, Setbp1, Setd1a, Setd2, Setd5, Setx, Sez6l, Sez6l2, Sf1, Sf3a2,
Sfi1, Sfmbt1, Sfpq, Sfrp2, Sfswap, Sft2d1, Sft2d2, Sgk1, Sgk3, Sgms1, Sgms2, Sgo1, Sgo2, Sgpp2, Sgsm3, Sgta, Sgtb, Sh2b3, Sh3bgrl2, Sh3bp1, Sh3bp5, Sh3bp5l, Sh3gl3, Sh3kbp1, Sh3pxd2b,
Sh3rf3, Shank1, Sharpin, Shb, Shc1, Shc2, Shcbp1l, Shf, Shfl, Shisa2, Shisa4, Shisa7, Shisa9, Shld2, Shmt1, Shprh, Shq1, Siah1a, Siah2, Sigmar1, Sik1, Sik2, Sik3, Sike1, Sil1,
Sin3a, Sinhcaf, Sipa1l1, Sir2l1, Siral2, Sirt1, Sirt2, Sirt3, Ska3, Ski, Skic3, Skic8, Skp1, Slain2, Slamf8, Slc10a7, Slc12a2, Slc12a5, Slc12a6, Slc12a8, Slc12a9, Slc15a4, Slc16a1, Slc16a6, Slc17a5,
Slc17a9, Slc19a1, Slc1a1, Slc1a2, Slc1a4, Slc20a1, Slc22a15, Slc22a17, Slc22a5, Slc23a2, Slc24a3, Slc25a11, Slc25a13, Slc25a16, Slc25a22, Slc25a24, Slc25a26, Slc25a28, Slc25a29, Slc25a3, Slc25a31, Slc25a32, Slc25a36, Slc25a38, Slc25a39,
Slc25a4, Slc25a40, Slc25a42, Slc25a5, Slc25a51, Slc25a53, Slc26a2, Slc27a3, Slc29a1, Slc29a3, Slc2a13, Slc30a1, Slc30a4, Slc30a5, Slc30a7, Slc31a2, Slc33a1, Slc35a1, Slc35a3, Slc35a4, Slc35b1, Slc35b3, Slc35b4, Slc35c1, Slc35d1,
Slc35e1, Slc35e2, Slc35e3, Slc35h1, Slc36a1, Slc36a4, Slc37a3, Slc37a4, Slc38a1, Slc38a2, Slc38a3, Slc38a6, Slc38a9, Slc39a11, Slc39a13, Slc39a14, Slc39a3, Slc39a6, Slc39a9, Slc3a2, Slc41a2, Slc43a1, Slc43a2, Slc44a1, Slc48a1,
Slc49a4, Slc4a11, Slc50a1, Slc52a2, Slc5a6, Slc60a1, Slc60a2b, Slc61a1, Slc66a1, Slc66a2, Slc68a2, Slc6a11, Slc6a6, Slc6a9, Slc72a1, Slc75a1, Slc7a1, Slc7a4, Slc7a5, Slc7a6, Slc7a6os, Slc9a1, Slc9a2, Slc9a7, Slc9a8,
Slf2, Slirp, Slitrk5, Slk, Slpi, Sltm, Slx1b, Slx4, Slx4ip, Slx9, Smad2, Smad3, Smad4, Smad5, Smad7, Smad9, Smagp, Smap1, Smarca4, Smarca5, Smarcad1, Smarcb1, Smarcc1, Smarcc2, Smarcd1,
Smarcd2, Smarcd3, Smarce1, Smc1b, Smc3, Smc4, Smc6, Smchd1, Smcr8, Smdt1, Smg1, Smg5, Smg6, Smg8, Smg9, Smim14, Smim29, Smim8, Smndc1, Smo, Smox, Smpdl3b, Smtn, Smu1, Smurf1,
Smurf2, Smyd2, Smyd3, Smyd4, Smyd5, Snai1, Snai3, Snap29, Snap47, Snapc1, Snapc4, Snapin, Snca, Snd1, Sned1, Snhg16, Snn, Snrk, Snrnp35, Snrnp40, Snrnp48, Snrnp70, Snrpa, Snrpa1, Snrpc,
Snrpd1, Snrpd2, Snrpd3, Snrpe, Snrpg, Sntb2, Snx1, Snx13, Snx14, Snx15, Snx16, Snx17, Snx18, Snx19, Snx2, Snx24, Snx25, Snx30, Snx32, Snx33, Snx5, Snx7, Snx8, Snx9, Sobp,
Socs2, Socs4, Socs5, Socs7, Sod1, Sod2, Son, Sorcs2, Sort1, Sos1, Sowahc, Sox11, Sox12, Sox6, Sox8, Sp1, Sp3, Sp4, Sp9, Spag4, Spag5, Spart, Spast, Spata1, Spata13,
Spata17, Spata20, Spata33, Spata6, Spats2, Spats2l, Spc24, Spcs2, Spdl1, Specc1l, Spef1, Speg, Spg11, Sphk1, Sphk2, Spice1, Spin1, Spire2, Spmip7, Spns2, Spout1, Spp1, Sppl2b, Spr, Spred1,
Spred2, Spring1, Sprtn, Spry1, Spry2, Spry4, Spryd4, Spsb2, Spsb3, Spsb4, Sptan1, Sptbn1, Sqle, Sra1, Srcap, Srd5a1, Srd5a3, Srebf1, Srebf2, Srf, Srfbp1, Srgap1, Srgap2, Sri, Srm,
Srp19, Srpk2, Srpra, Srr, Srrd, Srrm1, Srrm2, Srrm3, Srrt, Srsf1, Srsf10, Srsf11, Srsf2, Srsf4, Srsf5, Srsf6, Srsf9, Ss18, Ss18l1, Ssb, Ssbp1, Ssbp2, Ssbp4, Ssc4d, Ssh1,
Ssh2, Ssmem1, Ssna1, Sspn, Ssr1, Ssrp1, Ssu72, Ssx2ip, St13, St3gal3, St3gal4, St6galnac6, St7, St7l, St8sia5, Stag1, Stag2, Stag3, Stam, Stam2, Stambpl1, Stard3, Stard4, Stard6, Stard7,
Stard9, Stat3, Stat5b, Stau1, Stc2, Steap1, Steap2, Stil, Stk10, Stk11, Stk16, Stk17b, Stk25, Stk31, Stk35, Stk4, Stk40, Stkld1, Stmn1, Stoml2, Ston1, Stox1, Stox2, Stpg2, Strbp,
Strn3, Stt3a, Stt3b, Stx11, Stx12, Stx16, Stx18, Stx2, Stx4a, Stx6, Stx7, Stx8, Stxbp2, Stxbp3, Stxbp5, Stxbp6, Styx, Sub1, Sucla2, Suclg1, Suco, Sugp1, Sugp2, Sulf2, Sumo3,
Sun1, Sun2, Supt16, Supt20, Supt3, Supt5, Supv3l1, Surf1, Surf2, Surf4, Surf6, Susd6, Suv39h1, Suv39h2, Suz12, Svbp, Swap70, Swsap1, Syce1, Syce2, Syde2, Sympk, Syn1, Syn2, Syn3,
Syncrip, Syndig1l, Syne3, Syngr1, Synj1, Synj2, Synm, Synrg, Sypl1, Syt5, Syt7, Tab1, Tab2, Tacc3, Taco1, Tada1, Tada2a, Tada2b, Tada3, Taf10, Taf11, Taf12, Taf15, Taf1a, Taf4,
Taf4b, Taf5, Taf5l, Taf6l, Taf8, Taf9, Tamalin, Tamm41, Tanc1, Tanc2, Taok1, Taok2, Taok3, Tap2, Tapt1, Tarbp2, Tardbp, Tars1, Tars3, Tas1r1, Tasor, Tasor2, Tasp1, Tatdn1, Tatdn2,
Tatdn3, Tax1bp1, Tbc1d1, Tbc1d10a, Tbc1d13, Tbc1d14, Tbc1d15, Tbc1d17, Tbc1d2, Tbc1d20, Tbc1d22a, Tbc1d22b, Tbc1d24, Tbc1d31, Tbc1d5, Tbc1d7, Tbc1d8, Tbc1d9, Tbc1d9b, Tbccd1, Tbcel, Tbck, Tbk1, Tbkbp1, Tbl1x,
Tbl1xr1, Tbl2, Tbl3, Tbpl1, Tbrg1, Tbrg4, Tbx3, Tcam1, Tcea2, Tcerg1, Tcf12, Tcf15, Tcf25, Tcf4, Tcof1, Tcp1, Tcte2, Tdg, Tdh, Tdp1, Tdp2, Tdrd1, Tdrd12, Tdrd3, Tdrd7,
Tdrkh, Tead3, Tecpr2, Tecr, Tedc1, Tedc2, Teddm2, Tef, Tefm, Telo2, Tenm2, Tenm3, Tent4a, Tent4b, Tent5d, Terb1, Terf2, Terf2ip, Tert, Tesc, Tesk1, Tesk2, Tesmin, Tet2, Tet3,
Tex10, Tex261, Tex30, Tfam, Tfap2c, Tfb1m, Tfb2m, Tfdp2, Tfeb, Tfg, Tfip11, Tfpt, Tfrc, Tgfa, Tgfb3, Tgfbr1, Tgfbr3, Tgif1, Tgif2, Tgs1, Thada, Thap4, Thap7, Them6, Thg1l,
Thoc1, Thoc3, Thoc7, Thra, Thsd1, Thsd7a, Thtpa, Thumpd1, Thumpd2, Thumpd3, Tia1, Tial1, Ticam1, Tigar, Tigd2, Tigd5, Timcc, Timeless, Timm10, Timm17a, Timm23, Timm29, Timm44, Timm50, Timm8b,
Timm9, Tiparp, Tiprl, Tirap, Tjp1, Tlcd1, Tlcd2, Tlcd3a, Tle1, Tle3, Tle5, Tle6, Tlk1, Tlk2, Tlx3, Tm2d1, Tm2d2, Tm2d3, Tm7sf3, Tm9sf1, Tm9sf4, Tma16, Tmc6, Tmc7, Tmcc1,
Tmcc2, Tmco1, Tmed1, Tmed10, Tmed2, Tmed3, Tmed4, Tmed5, Tmed7, Tmed9, Tmeff1, Tmeff2, Tmem101, Tmem106b, Tmem107, Tmem108, Tmem11, Tmem116, Tmem117, Tmem120a, Tmem120b, Tmem121b, Tmem123, Tmem126a, Tmem129,
Tmem131, Tmem131l, Tmem132a, Tmem135, Tmem144, Tmem145, Tmem150a, Tmem163, Tmem165, Tmem167, Tmem168, Tmem169, Tmem175, Tmem179, Tmem179b, Tmem183a, Tmem184b, Tmem185b, Tmem191, Tmem198, Tmem201, Tmem203, Tmem208, Tmem209, Tmem214,
Tmem216, Tmem217, Tmem219, Tmem222, Tmem223, Tmem230, Tmem234, Tmem237, Tmem240, Tmem243, Tmem248, Tmem25, Tmem256, Tmem258, Tmem260, Tmem266, Tmem268, Tmem270, Tmem39b, Tmem41a, Tmem41b, Tmem42, Tmem43, Tmem44, Tmem51,
Tmem53, Tmem60, Tmem63a, Tmem64, Tmem65, Tmem68, Tmem70, Tmem79, Tmem80, Tmem86a, Tmem87a, Tmem87b, Tmem94, Tmem97, Tmf1, Tmpo, Tmppe, Tmprss12, Tmsb10, Tmsb4x, Tmtc2, Tmtc3, Tmtc4, Tmub1, Tmx4,
Tnfaip1, Tnfaip3, Tnfaip8, Tnfrsf11a, Tnfrsf21, Tnfrsf8, Tnfrsf9, Tnik, Tnip1, Tnip2, Tnk2, Tnks2, Tnpo1, Tnpo3, Tnrc6c, Tob1, Tob2, Tollip, Tom1, Tom1l1, Tom1l2, Tomm20, Tomm34, Tomm40l, Tomm6,
Tomm7, Tomm70a, Top1, Top1mt, Top2a, Top3a, Top3b, Topors, Tor1a, Tor1aip1, Tor1aip2, Tor1b, Tor2a, Tpbg, Tpcn1, Tpd52l1, Tpd52l2, Tpm1, Tpp2, Tppp, Tpr, Tpra1, Tprg1l, Tpst1, Tpt1,
Tpx2, Tra2a, Tra2b, Trabd, Traf4, Traf5, Tram1, Trap1, Trappc1, Trappc10, Trappc12, Trappc13, Trappc2b, Trappc4, Trappc5, Trappc6a, Trappc6b, Trhde, Trib1, Trim2, Trim23, Trim24, Trim28, Trim3, Trim32,
Trim36, Trim37, Trim39, Trim44, Trim46, Trim52, Trim59, Trim62, Trim7, Trim9, Trio, Trip12, Trip13, Trip4, Trir, Trit1, Trmo, Trmt1, Trmt10a, Trmt10c, Trmt112, Trmt1l, Trmt2a, Trmt44, Trmt5,
Trmt6, Trmt61a, Trmu, Trnau1ap, Trnp1, Trnt1, Trp53, Trp53bp1, Trp53bp2, Trp53i13, Trp53inp1, Trpc4ap, Trpm4, Trpm7, Trpm8, Trrap, Tsacc, Tsc1, Tsc2, Tsc22d1, Tsc22d2, Tsc22d4, Tsen2, Tsen54, Tsfm,
Tsg101, Tsku, Tsn, Tsnax, Tspan11, Tspan12, Tspan13, Tspan15, Tspan3, Tspan4, Tspan5, Tspan9, Tspyl1, Tsr1, Tssc4, Tssk6, Tstd2, Ttbk2, Ttc13, Ttc14, Ttc17, Ttc19, Ttc21a, Ttc21b, Ttc28,
Ttc3, Ttc33, Ttc34, Ttc39b, Ttc39d, Ttc4, Ttc41, Ttc7, Ttc9, Ttc9c, Tti2, Ttl, Ttll11, Ttll12, Ttll13, Ttll4, Ttpa, Ttpal, Ttyh1, Ttyh2, Tuba1b, Tuba8, Tubb4b, Tubb6, Tubd1,
Tube1, Tubgcp2, Tubgcp4, Tubgcp5, Tubgcp6, Tufm, Tulp3, Tulp4, Tusc3, Tut4, Tut7, Tvp23b, Twnk, Txlna, Txlng, Txn1, Txn2, Txndc11, Txndc17, Txndc5, Txndc9, Txnl1, Txnl4a, Txnrd1, Txnrd2,
Txnrd3, Tyms, Tysnd1, Tyw5, Tzmp1, U2af1, U2af2, U2surp, Uaca, Uap1, Uap1l1, Uba1, Uba2, Uba52, Uba6, Ubac1, Ubald1, Ubap2, Ubap2l, Ubb, Ubc, Ube2b, Ube2c, Ube2d1, Ube2d2a,
Ube2d3, Ube2e1, Ube2e2, Ube2e3, Ube2f, Ube2g2, Ube2i, Ube2j1, Ube2j2, Ube2k, Ube2n, Ube2q1, Ube2q2, Ube2s, Ube2t, Ube2v1, Ube2w, Ube3a, Ube3d, Ube4a, Ubfd1, Ubl4a, Ubl5, Ubn1, Ubqln1,
Ubqln2, Ubqln4, Ubr2, Ubr4, Ubr5, Ubtd1, Ubxn11, Ubxn2a, Ubxn2b, Ubxn4, Ubxn6, Ubxn7, Ubxn8, Uchl1, Uchl3, Uchl5, Uck1, Uck2, Uckl1, Ufsp1, Ufsp2, Ugcg, Uggt2, Ugp2, Uhrf1,
Uhrf2, Ulk1, Ulk2, Ulk3, Umad1, Unc13a, Unc50, Unc5b, Unc5c, Unc79, Unc80, Ung, Unk, Unkl, Upf3a, Upp2, Uqcc1, Uqcc2, Uqcc3, Uqcc4, Uqcc6, Uqcrc1, Uqcrh, Uqcrq, Urb2,
Urgcp, Uri1, Uros, Use1, Usf1, Uso1, Usp1, Usp10, Usp12, Usp13, Usp14, Usp15, Usp16, Usp19, Usp2, Usp20, Usp21, Usp22, Usp28, Usp3, Usp31, Usp32, Usp33, Usp34, Usp35,
Usp36, Usp37, Usp38, Usp4, Usp40, Usp42, Usp43, Usp46, Usp49, Usp53, Usp6nl, Usp8, Uspl1, Ust, Utp15, Utp18, Utp20, Utp23, Utp25, Utp3, Utp4, Utp6, Uvssa, Uxs1, Vac14,
Vamp1, Vamp3, Vamp4, Vangl1, Vangl2, Vapa, Vapb, Vars1, Vars2, Vash1, Vash2, Vat1, Vav2, Vav3, Vax2, Vcl, Vcpkmt, Vdac1, Vegfa, Vezf1, Vezt, Vgll4, Vhl, Vipas39, Vkorc1,
Vma12, Vma21, Vma22, Vmac, Vmn1r4, Vmp1, Vopp1, Vpreb1a, Vps13b, Vps16, Vps18, Vps26a, Vps26b, Vps26c, Vps29, Vps33a, Vps33b, Vps36, Vps37a, Vps37b, Vps37c, Vps37d, Vps4a, Vps50, Vps54,
Vrk1, Vsig10, Vstm2b, Vti1a, Vwa8, Vwc2, Wac, Wapl, Wars1, Wasf1, Wasf2, Washc1, Washc2, Washc4, Washc5, Wasl, Wbp1, Wbp11, Wbp4, Wdfy1, Wdhd1, Wdr1, Wdr11, Wdr25, Wdr26,
Wdr27, Wdr3, Wdr33, Wdr36, Wdr38, Wdr4, Wdr41, Wdr43, Wdr45b, Wdr53, Wdr55, Wdr6, Wdr62, Wdr7, Wdr70, Wdr73, Wdr74, Wdr75, Wdr77, Wdr81, Wdr83, Wdr83os, Wdr89, Wdr90, Wdr91,
Wdr93, Wee1, Wfdc3, Whr1, Wif1, Wipf1, Wipf2, Wipf3, Wipi2, Wiz, Wnk1, Wnt1, Wnt5a, Wnt5b, Wnt7b, Wnt9a, Wrap53, Wrnip1, Wsb2, Wscd1, Wtap, Wtip, Wwc1, Wwp2, Xbp1,
Xkr5, Xkr8, Xpc, Xpnpep1, Xpnpep3, Xpo1, Xpo4, Xpo6, Xpo7, Xpot, Xpr1, Xrcc3, Xrcc4, Xrcc5, Xrcc6, Xrn1, Xrn2, Xrra1, Xtbd1, Xylb, Xylt1, Xylt2, Yae1d1, Yaf2, Yap1,
Yars1, Yars2, Ybey, Ybx1, Ybx3, Yeats2, Yeats4, Yif1b, Yipf2, Yipf3, Yjefn3, Ykt6, Yme1l1, Ypel1, Yrdc, Ythdc1, Ythdf1, Ythdf2, Ythdf3, Ywhae, Ywhag, Ywhah, Ywhaq, Ywhaz, Yy1,
Zbed3, Zbed4, Zbed6, Zbtb1, Zbtb11, Zbtb12, Zbtb14, Zbtb17, Zbtb21, Zbtb25, Zbtb26, Zbtb33, Zbtb35, Zbtb37, Zbtb39, Zbtb40, Zbtb44, Zbtb45, Zbtb46, Zbtb47, Zbtb49, Zbtb5, Zbtb6, Zbtb7b, Zbtb7c,
Zbtb8os, Zbtb9, Zc3h11a, Zc3h12c, Zc3h14, Zc3h15, Zc3h18, Zc3h3, Zc3h4, Zc3h6, Zc3h7a, Zc3h8, Zc3hav1l, Zcchc14, Zcchc17, Zcchc4, Zcchc7, Zcchc8, Zcwpw1, Zdhhc12, Zdhhc13, Zdhhc14, Zdhhc16, Zdhhc17, Zdhhc18,
Zdhhc23, Zdhhc3, Zdhhc6, Zdhhc8, Zdhhc9, Zeb1, Zfand1, Zfand2b, Zfand3, Zfand4, Zfand5, Zfat, Zfp1, Zfp106, Zfp110, Zfp12, Zfp141, Zfp142, Zfp146, Zfp148, Zfp184, Zfp2, Zfp202, Zfp207, Zfp213,
Zfp217, Zfp219, Zfp236, Zfp248, Zfp251, Zfp26, Zfp277, Zfp28, Zfp280b, Zfp280d, Zfp282, Zfp286, Zfp292, Zfp296, Zfp30, Zfp316, Zfp318, Zfp326, Zfp335, Zfp341, Zfp346, Zfp354b, Zfp36, Zfp365, Zfp367,
Zfp36l1, Zfp36l2, Zfp37, Zfp382, Zfp384, Zfp395, Zfp397, Zfp408, Zfp41, Zfp422, Zfp438, Zfp451, Zfp467, Zfp507, Zfp511, Zfp512b, Zfp513, Zfp516, Zfp518a, Zfp523, Zfp524, Zfp526, Zfp536, Zfp553, Zfp560,
Zfp568, Zfp574, Zfp592, Zfp593, Zfp597, Zfp598, Zfp61, Zfp617, Zfp619, Zfp62, Zfp637, Zfp638, Zfp64, Zfp641, Zfp646, Zfp65, Zfp652, Zfp653, Zfp655, Zfp661, Zfp664, Zfp668, Zfp672, Zfp68, Zfp687,
Zfp69, Zfp696, Zfp697, Zfp706, Zfp707, Zfp709, Zfp715, Zfp729a, Zfp746, Zfp747l1, Zfp750, Zfp768, Zfp770, Zfp771, Zfp777, Zfp786, Zfp800, Zfp804a, Zfp82, Zfp84, Zfp850, Zfp866, Zfp882, Zfp9, Zfp90,
Zfp959, Zfp961, Zfp998, Zfpm2, Zfr2, Zfyve16, Zfyve21, Zfyve27, Zfyve9, Zgpat, Zgrf1, Zhx1, Zhx2, Zhx3, Zkscan1, Zkscan2, Zkscan8, Zmat3, Zmiz1, Zmiz2, Zmpste24, Zmym1, Zmym5, Zmym6, Zmynd12,
Zmynd19, Znhit1, Znhit6, Znrf2, Zpbp2, Zpr1, Zranb1, Zranb2, Zrsr2-ps1, Zscan12, Zscan25, Zscan29, Zswim5, Zswim6, Zswim7, Zswim8, Zswim9, Zwilch, Zxdc, Zyx, Zzz3
